Organism: Mus musculus
Source: miEAA, GO Annotations indirect mature

microRNAs (73):
- mmu-miR-105
- mmu-miR-1187
- mmu-miR-122-5p
- mmu-miR-125b-2-3p
- mmu-miR-128-3p
- mmu-miR-130a-3p
- mmu-miR-130b-3p
- mmu-miR-132-3p
- mmu-miR-139-5p
- mmu-miR-145a-5p
- mmu-miR-148a-3p
- mmu-miR-148b-3p
- mmu-miR-150-5p
- mmu-miR-152-3p
- mmu-miR-1927
- mmu-miR-194-5p
- mmu-miR-1958
- mmu-miR-1971
- mmu-miR-1981-5p
- mmu-miR-19a-3p
- mmu-miR-19b-3p
- mmu-miR-24-3p
- mmu-miR-291a-3p
- mmu-miR-294-3p
- mmu-miR-295-3p
- mmu-miR-301a-3p
- mmu-miR-301b-3p
- mmu-miR-302a-3p
- mmu-miR-302b-3p
- mmu-miR-302d-3p
- mmu-miR-3087-3p
- mmu-miR-3089-5p
- mmu-miR-3106-5p
- mmu-miR-3110-5p
- mmu-miR-324-3p
- mmu-miR-329-3p
- mmu-miR-344-3p
- mmu-miR-344c-3p
- mmu-miR-3470b
- mmu-miR-3471
- mmu-miR-3473c
- mmu-miR-3475-3p
- mmu-miR-362-3p
- mmu-miR-3961
- mmu-miR-466a-5p
- mmu-miR-466d-5p
- mmu-miR-466e-5p
- mmu-miR-466f-3p
- mmu-miR-466h-5p
- mmu-miR-466i-3p
- mmu-miR-466i-5p
- mmu-miR-466j
- mmu-miR-466k
- mmu-miR-466l-5p
- mmu-miR-466m-5p
- mmu-miR-466n-5p
- mmu-miR-466p-5p
- mmu-miR-466q
- mmu-miR-467f
- mmu-miR-493-3p
- mmu-miR-509-5p
- mmu-miR-5114
- mmu-miR-5125
- mmu-miR-5127
- mmu-miR-5133
- mmu-miR-546
- mmu-miR-669c-3p
- mmu-miR-669m-5p
- mmu-miR-672-3p
- mmu-miR-684
- mmu-miR-710
- mmu-miR-7b-5p
- mmu-miR-878-5p

microRNA set: acetylcholine binding (GO:0042166)
